Organism: Mus musculus
Source: Enrichr library MGI Mammalian Phenotype Level 4 2024
Set type: genes associated with a phenotype
Resource: http://www.informatics.jax.org/

Genes (80):
Hras, Arl6ip5, Mmp19, Ptger1, Muc4, Kdm4c, Cebpb, Pik3ca, Loxl2, Mif, Il1r1, Fxyd5, Ephx1, Brca2, Mpg, Pgc, Cd96, Spp1, Ptger4, Fgf22, Stag1, Ier3, MIR301A, Cda, Trim27,
Cdkn2a, Cyp2e1, Zfp746, Skil, Itgb1, Camk2g, Mgat3, Plce1, Mki67, Prdx1, Il23a, Mtdh, Foxn1, Zfp280c, Dancr, Ptp4a3, Fzr1, Cdkn1b, Retnlb, Mmp11, Myd88, Tnf, Strap, Chd1l, Ralgds,
Hipk1, Il6, Ar, Neu3, Ptprj, Ahrr, Cyp1b1, Lypd3, Ptger2, Dek, Mapkapk2, Trp53, Tlr4, Hcst, Afp, Klk6, Il6ra, Il12b, Ptgs2, Trem1, Pla2g4a, Tert, Tiam1, Agtr2, Lonp1,
Usp4, Cyp1a2, Cd34, Ncapd2, CCL13

Set: Decreased Incidence Of Tumors By Chemical Induction MP:0004502
